Organism: Homo sapiens
Source: Harmonizome dataset Roadmap Epigenomics Histone Modification Site Profiles
Set type: histone modification site profile
Association: gene-histone modification site profile associations by modification of histone near gene in cell or tissue
Measurement: histone DNA-binding by ChIP-seq

Genes (155):
NKAPL, ACTR3BP5, SOWAHC, ZNF737, SLC7A14, LHX8, GPR139, OR5AP2, MIR519E, LINC00421, KLRC1, SP9, MIR521-2, NSG2, RAB37, OR10AD1, MIR3689D2, TENM2, FZD9, KCTD8, LOC100130700, DNAH9, GPR6, POM121L12, SNX16,
CBLN4, MIR3689A, ANGPTL8, ZNF222, CAPZA3, ZNF502, ARHGAP39, EVX2, ZNF479, ANKRD26P3, PDIA3P1, ADAMTS20, REREP3, LOC100507205, NOL4, NKX2-4, OR8U1, OR10H3, PCDHGA6, POTEH, HNRNPCL1, ALX1, LINC00485, NPFFR1, NLRP4,
MIR517A, MAB21L2, PCDHB11, SLC66A1LP, KRTAP4-6, LOC100132352, LDHAL6A, HOXD10, HYDIN, TJP1, OR4C15, DCAF4L2, MIR9-2HG, OR4C6, OR10H4, KRTAP10-9, LOC339975, ENOSF1, MEIS2, ZNF383, KRTAP20-3, TBX15, CCDC190, ZNF667, DSC3,
ZFP42, SOHLH2, GRM7, LOC649330, KCNA4, POTEC, SPATA31H1, FAH, HOXC11, MIR3920, MIR3689F, DLX2, UBE2MP1, LOC644554, RPA2, LINC00113, LOC100631378, PCSK1, FLJ36000, CDC27, RAB9BP1, ACTR3BP2, FOXD3, TRIM60, ROCK1P1,
OR8U8, PCDHGA11, LOC284379, GPR158, PCDH20, CEP15, ZNF677, GVINP1, TARM1, NOS1, KRTAP19-2, ZNF578, ADAM2, LHX2, DBX1, LOC100499194, H3C6, ZFP2, CA10, SUMO1P3, OR2AK2, ZNF280B, SNORD116-12, MBL2, SNORD116-29,
SNORD115-8, AKR1D1, LOC654342, GULP1, LINC00442, PCDHA10, KRTAP6-1, DLX1, TTC28, POTED, ZNF331, OR1L4, MAL2, TBX20, MIR377, CPNE4, LOC729911, HOXA9, LOC645166, FAM135B, HTR5A, GUSBP10, MIR3689E, SNORA70G, SNORD109B,
TMEM63C, C10orf53, SHANK2, FBN2, NOS3

Gene set: H3K9me3_Peripheral Blood Mononuclear Primary Cells
